GO term: cellular response to forskolin
Species: Xenopus laevis
Database: Gene Ontology annotations
Description: Any process that results in a change in state or activity of a cell (in terms of movement, secretion, enzyme production, gene expression, etc.) as a result of a forskolin stimulus.
Identifier: GO:1904322
Parent terms: is a cellular response to lipid; is a cellular response to alcohol; is a cellular response to ketone; is a response to forskolin
Aspect: biological process
Evidence codes: ISS sequence or structural similarity

Genes annotated directly (2):
- cftr.L (cystic fibrosis transmembrane conductance regulator L homeolog): acts upstream of or within, ISS
- gnai1.S (guanine nucleotide binding protein (G protein), alpha inhibiting activity polypeptide 1 S homeolog): acts upstream of or within, ISS
